Organism: Rattus norvegicus
Source: miEAA, GO Annotations indirect mature

microRNAs (1):
rno-miR-1-3p

microRNA set: cardiac muscle tissue regeneration (GO:0061026)
